# primary coenzyme Q10 deficiency 4

Organism: Xenopus laevis
Source: Alliance of Genome Resources disease annotations
Evidence codes: IEA electronic annotation

A primary coenzyme Q10 deficiency that has material basis in an autosomal recessive mutation of the ADCK3 gene on chromosome 1q42.13.

Associated genes (2):
- coq8a.S (coenzyme Q8A S homeolog): implicated via orthology, IEA based on COQ8A (Hsa)
- coq8a.L (coenzyme Q8A L homeolog): implicated via orthology, IEA based on COQ8A (Hsa)

Identifier: DOID:0070241
Synonyms: autosomal recessive ataxia due to ubiquinone deficiency; autosomal recessive cerebellar ataxia type 2; autosomal recessive spinocerebellar ataxia 9; COQ10D4; COQ8A-related condition; COQ8A-RELATED DISORDERS
Parent terms: is a coenzyme Q10 deficiency disease; is a autosomal recessive cerebellar ataxia
